PCSK2 (Homo sapiens): relations recorded in MSigDB transcription factor motif sets

PCSK2 has its expression controlled by ATF2; ATF3; CDX2; CEBPA; CEBPD; CREB1; E4F1; EGR1; EGR2; EGR3; EGR4; ESRRA; FOXA1; FOXO4; HLF; HOXA9; LEF1; LHX3; MAZ; MEIS1; MYOD1; NFE2L1; NFIL3; PAX4; POU2F1.
PCSK2 has its expression controlled by REL; RELA; REST; SOX5; SOX9; SPZ1; STAT5A; STAT5B; VSX1; ZHX2.